Organism: Homo sapiens
Source: SMPDB, Enrichment Map gene sets

Genes (10):
- CANT1 (calcium activated nucleotidase 1)
- LALBA (lactalbumin alpha)
- G6PC1 (glucose-6-phosphatase catalytic subunit 1)
- CMPK1 (cytidine/uridine monophosphate kinase 1)
- UGP2 (UDP-glucose pyrophosphorylase 2)
- B4GALT1 (beta-1,4-galactosyltransferase 1)
- SLC2A1 (solute carrier family 2 member 1)
- SLC35A2 (solute carrier family 35 member A2)
- NME2 (NME/NM23 nucleoside diphosphate kinase 2)
- GALT (galactose-1-phosphate uridylyltransferase)

Pathway: GLUT-1 Deficiency Syndrome
Identifier: SMP0000580
